Organism: Homo sapiens
Source: ChEA3 tissue library, breast
Content: genes co-expressed with the factor in samples of this tissue

Co-expressed genes (300):
HOXC6, HOXC9, CPNE7, RAD17P1, TWIST2, PRRT2, ACAP3, WDR90, MSLNL, TMEM175, GPATCH4, DENND6B, DGAT1, MAMDC4, CH17-39B16.5, NPIPA7, TPM2, UBALD1, CYP21A2, RHPN1, MAPK8IP3, PGGHG, PKD1P6, RP11-974F13.5, PLEKHN1,
ZNF692, CDCA4P4, HOXC5, DSEL, IDUA, LMF2, HDAC10, RP11-616K22.1, MYL5, RTEL1-TNFRSF6B, HOXB4, CBARP, SPON2, BRICD5, PERM1, MAPK15, AGAP5, RP11-231C14.4, BICC1, P3H3, CHKB-CPT1B, NPR2, SLC49A3, FOXD1, RPS14P4,
HOXC4, BDKRB1, NPIPB3, PRR22, AC009950.1, ZC3H13, TSC2, KIFC2, NUMBL, PIDD1, SPDYE10, IGHMBP2, RAD50, CLMP, P2RY11, PLXNB1, SHOX2, CHTF18, FOSL1P1, RP11-1212A22.1, GPM6A, DHX34, CAPN15, CCDC78, ME2,
MICALL2, MAPK12, SMARCD3, SPPL2B, ARHGEF10, PPP1R16A, SFSWAP, ADAMTS13, KRT8P18, DOC2A, RP5-867C24.1, ATAD3B, ANKRD26, TTC28, CPT1B, LMOD3, RBM25, NFIC, CEP290, RHOT2, RP11-694O4.1, RP4-569D19.5, PNKP, TELO2, LCAT,
CCR10, PPP6R2, RP11-1264N5.1, ARPP21, SLC38A7, NPRL3, ASLP1, LY6K, PLCE1, NOXA1, NPIPP1, WIPF3, NFATC2IP, FOXP1, ESPN, RCN3, TRMT2A, C1QTNF8, RPL23AP65, SAPCD1, RFX8, GPC1, FGF2, HSPA4, CR392000.1,
ERICH1, GPSM1, ASB15, LMF1, PLIN3, CNKSR1, FKBP10, NPIPA1, FUZ, GTF2IP13, RAB40C, DMPK, GLI4, OSBPL5, POTEKP, ZNF205, CLCN7, DNASE1L2, E4F1, UCN, PTGFR, RP11-1305N21.3, FGF12, RP11-356M20.2, TUBGCP6,
FOXE1, SHARPIN, NEGR1, ADCK5, TWIST1, PPARA, LOX, RAB11FIP3, SLC6A8, SHC1, SPOCK1, RASSF7, ZC3H3, TCIRG1, MIB2, TMEM234, AKAP17A, VTI1BP1, AC093838.4, MARK2P5, LZTR1, MECR, RGS11, RP11-1212A22.4, PCBP4,
AGER, TAFAZZIN, MIER2, MRPL35P3, KRTAP5-9, EME2, MPHOSPH8, WIPF2, MMP17, TRABD, UBE2W, TIMM13, EFEMP2, HAGHL, MLLT3, CSNK1E, PARP10, CYP21A1P, RP11-274B21.3, IFNWP19, ZBTB7A, FKBP14, RP11-543B16.1, GEMIN8, PKD1P5,
WNT5A, RP11-382H24.2, DYNC2I1, THOP1, LMNTD2, NSMF, NTNG1, PCDHGA10, PKD1, PTMS, FLYWCH1, DGCR6, ZBTB48, RP11-248J23.5, BAIAP2L2, NFATC4, BAIAP3, MAP3K6, CNTLN, BOD1L1, PNPLA7, TPH1, ABCB8, PLXNA3, SERPINA12,
NSRP1P1, KIAA0930, MAP1LC3A, SLC25A37, CADPS, SLC2A4, DNASE1, SORBS3, FAM184B, NR6A1, PLD5, PAPPA, TIMP1, TNK2, SCNN1D, AC138969.4, FZR1, CDK11A, DZIP1, CFAP157, SINHCAFP3, RP11-953B20.2, RNF24, RTEL1, CSPP1,
THAP3, RP11-259G18.2, ADAMTS10, PIP5K1C, GNAT3, NAV1, IFNE, TLE5, NPIPB5, UAP1, TTLL3, RHOT1P1, PDIA5, NNMT, SERPINE2, INF2, RHOT1P2, SF3A2, RP11-474D14.2, PHKG1, AHI1, CCDC191, SPDYE3, SULT1A3, THBS3,
TMEM259, TEN1-CDK3, LRRC56, RP11-124L9.1, MEIS3, PLA2G4B, POLR1G, HOXB3, FADS3, C5orf63, RPS20P33, PTPN23, SAP25, B3GNT9, SNAPC4, JMJD8, RAB41, THY1, NPDC1, MAPK11, SPDYE9, BMP1, ARID4B, CCNO, D2HGDH

Transcription factor: HOXC8 (homeobox C8)
